lovastatin
Homo sapiens, Probes & Drugs

Targets (39):
- ABCB1 (ATP binding cassette subfamily B member 1): cellular pActivity 4.54
- ABCB11 (ATP binding cassette subfamily B member 11): biochemical pActivity 4.64; cellular pActivity 4.71
- ACAT1 (acetyl-CoA acetyltransferase 1): biochemical pActivity 4.78
- ACHE (acetylcholinesterase (Yt blood group)): biochemical pActivity 5.57
- ADORA1 (adenosine A1 receptor): cellular pActivity 4.69
- ADORA3 (adenosine A3 receptor): biochemical pActivity 4.54
- ADRB3 (adrenoceptor beta 3): biochemical pActivity 4.94
- AGTR1 (angiotensin II receptor type 1): biochemical pActivity 4.4
- ALOX15 (arachidonate 15-lipoxygenase): biochemical pActivity 4.5
- AR (androgen receptor): biochemical pActivity 4.61
- BCHE (butyrylcholinesterase): biochemical pActivity 5.63
- CYP3A4 (cytochrome P450 family 3 subfamily A member 4): biochemical pActivity 5.0
- FBXO3 (F-box protein 3): biochemical pActivity 4.8
- FFP: biochemical pActivity 4.2
- FTL (ferritin light chain): biochemical pActivity 4.55
- HDAC1 (histone deacetylase 1): biochemical pActivity 4.92
- HDAC2 (histone deacetylase 2): inhibitor; biochemical pActivity 4.59
- HDAC6 (histone deacetylase 6): biochemical pActivity 4.79
- HIF1A (hypoxia inducible factor 1 subunit alpha): biochemical pActivity 4.55
- HMGCR (3-hydroxy-3-methylglutaryl-CoA reductase): competitive inhibitor, inhibitor; biochemical pActivity 7.69; cellular pActivity 7.41; drug target
- HTR2B (5-hydroxytryptamine receptor 2B): cellular pActivity 4.64
- ICAM1 (intercellular adhesion molecule 1): biochemical pActivity 5.42
- ITGAL (integrin subunit alpha L): biochemical pActivity 5.62
- ITGB2 (integrin subunit beta 2): biochemical pActivity 5.62
- KDM4E (lysine demethylase 4E): biochemical pActivity 4.4
- LMNA (lamin A/C): biochemical pActivity 5.1
- MAPT (microtubule associated protein tau): biochemical pActivity 4.7
- NR1I2 (nuclear receptor subfamily 1 group I member 2): agonist; biochemical pActivity 5.65
- PGR (progesterone receptor): biochemical pActivity 4.53
- PTGS2 (prostaglandin-endoperoxide synthase 2): biochemical pActivity 4.5
- RORC (RAR related orphan receptor C): biochemical pActivity 5.15
- SLC6A2 (solute carrier family 6 member 2): cellular pActivity 5.06
- SLC6A3 (solute carrier family 6 member 3): cellular pActivity 5.04
- SLCO1B1 (solute carrier organic anion transporter family member 1B1): cellular pActivity 4.55
- SMN1 (survival of motor neuron 1, telomeric): biochemical pActivity 4.8
- TACR2 (tachykinin receptor 2): cellular pActivity 4.79
- TBXA2R (thromboxane A2 receptor): biochemical pActivity 4.92
- TGR: biochemical pActivity 4.35
- TSHR (thyroid stimulating hormone receptor): biochemical pActivity 4.4
